Organism: Homo sapiens
Source: Enrichr library BioPlex 2017
Set type: proteins that physically interact with the named protein or belong to its complex
Resource: http://bioplex.hms.harvard.edu/

Genes (21):
SIGLECL1 EPHA1 C19orf25 FZD10 BSG VAMP3 NBAS VIPR2 ZW10 SEC22B USE1 SPAG5 HTR2C SCFD2 APLNR BNIP1 STX18 PACC1 OPRM1 NAPA CHRM4

Gene set: RINT1
